# Paired-like homeobox transcription factors (PRDL)

Organism: Drosophila melanogaster
Source: FlyBase gene groups

Members (19):
Pph13 Vsx1 CG9876 CG34367 repo unc-4 oc otp CG32532 OdsH al Ptx1 Drgx CG11294 Rx hbn Vsx2 PHDP Gsc

Identifier: FBgg0000743
Parent terms: subgroup of Homeobox transcription factors (HBTF)
